# GOMF_D_TYPE_GLYCEROPHOSPHOLIPASE_ACTIVITY

Organism: Mus musculus
Source: MSigDB 2026.2.Mm, GO molecular function

D-type glycerophospholipase activity

Members (9):
Enpp2, Gpld1, Hmox1, Napepld, Pld1, Pld2, Pld3, Pld4, Pld6

Exact source: GO:0004630
